# TG(20:1(11Z)/18:1(11Z)/22:6(4Z,7Z,10Z,13Z,16Z,19Z))

Organism: Homo sapiens
Source: Harmonizome dataset HMDB Metabolites of Enzymes
Set type: metabolite
Association: protein-metabolite associations by manual literature curation
Measurement: association by literature curation

Genes (34):
- LIPE (lipase E, hormone sensitive type)
- CD36 (CD36 molecule (CD36 blood group))
- CPT1B (carnitine palmitoyltransferase 1B)
- PNPLA3 (patatin like domain 3, 1-acylglycerol-3-phosphate O-acyltransferase)
- CPT2 (carnitine palmitoyltransferase 2)
- CPT1A (carnitine palmitoyltransferase 1A)
- LIPG (lipase G, endothelial type)
- APOA1 (apolipoprotein A1)
- DGAT1 (diacylglycerol O-acyltransferase 1)
- PLB1 (phospholipase B1)
- PNLIP (pancreatic lipase)
- LPL (lipoprotein lipase)
- DGAT2 (diacylglycerol O-acyltransferase 2)
- P4HB (prolyl 4-hydroxylase subunit beta)
- CETP (cholesteryl ester transfer protein)
- APOB (apolipoprotein B)
- CEL (carboxyl ester lipase)
- APOA4 (apolipoprotein A4)
- MOGAT1 (monoacylglycerol O-acyltransferase 1)
- PNLIPRP1 (pancreatic lipase related protein 1)
- SLC27A1 (solute carrier family 27 member 1)
- APOE (apolipoprotein E)
- APOC3 (apolipoprotein C3)
- APOA5 (apolipoprotein A5)
- LIPA (lipase A, lysosomal acid type)
- CES1 (carboxylesterase 1)
- MOGAT3 (monoacylglycerol O-acyltransferase 3)
- LIPC (lipase C, hepatic type)
- MOGAT2 (monoacylglycerol O-acyltransferase 2)
- LIPF (lipase F, gastric type)
- PNLIPRP2 (pancreatic lipase related protein 2 (gene/pseudogene))
- PNPLA4 (patatin like domain 4, phospholipase and triacylglycerol lipase)
- MGLL (monoglyceride lipase)
- MTTP (microsomal triglyceride transfer protein)

Link: http://www.hmdb.ca/metabolites/HMDB50488
